Disease: selective pituitary thyroid hormone resistance
Species: Xenopus laevis
Database: Alliance of Genome Resources disease annotations
Description: A hyperthyroidism characterized by mild to moderate hyperthyroidism, impaired pituitary response to thyroid hormone, elevated levels of thyroid hormone, and association with thyrotoxic features that has material basis in heterozygous mutation in the THRB gene on chromosome 3p24.2.
Identifier: DOID:0111374
Synonyms: familial hyperthyroidism due to inappropriate thyrotropin secretion; pituitary resistance to thyroid hormone; PRTH; selective pituitary resistance to thyroid hormone
Parent terms: is a autosomal dominant disease; is a hyperthyroidism
Evidence codes: IEA electronic annotation

Associated genes (2):
- thrb.S (thyroid hormone receptor, beta S homeolog): implicated via orthology, IEA based on THRB (Hsa)
- thrb.L (thyroid hormone receptor, beta L homeolog): implicated via orthology, IEA based on THRB (Hsa)
